Organism: Mus musculus
Source: Alliance of Genome Resources disease annotations
Evidence codes: IEA electronic annotation

Associated genes (1):
- Tmem132e (transmembrane protein 132E): implicated via orthology, IEA based on TMEM132E (Hsa)

Disease: autosomal recessive nonsyndromic deafness 99
An autosomal recessive nonsyndromic deafness characterized by prelingual, severe to profound sensorineural hearing loss without vestibular dysfunction that has material basis in homozygous or compound heterozygous mutation in the TMEM132E gene on chromosome 17q12.
Identifier: DOID:0111634
Synonyms: autosomal recessive deafness 99; DFNB99; HEARING LOSS, AUTOSOMAL RECESSIVE 99
Parent terms: is a autosomal recessive nonsyndromic deafness
